GO term: regulation of intracellular protein transport
Species: Sus scrofa
Database: Gene Ontology annotations
Description: Any process that modulates the frequency, rate or extent of the directed movement of proteins within cells.
Identifier: GO:0033157
Parent terms: is a regulation of intracellular transport; is a regulation of protein transport
Regulates: regulates intracellular protein transport
Child terms with annotated genes: regulation of protein import into nucleus (27); regulation of protein export from nucleus (16); positive regulation of intracellular protein transport (45); negative regulation of intracellular protein transport (8); regulation of endosome to plasma membrane protein transport (3)
Aspect: biological process
Evidence codes: IBA biological aspect of ancestor; IEA electronic annotation

Genes annotated directly (2):
- PTPN1 (protein tyrosine phosphatase non-receptor type 1): involved in, IEA
- SH3TC2 (SH3 domain and tetratricopeptide repeats 2): involved in, IBA

Further genes annotated to more specific terms (59):
AKAP5, APOD, ARHGAP44, B3GAT3, BAG3, BARD1, CDH1, CEP131, CEP290, CHP2, DMAP1, EMD, EP300, FAM170A, FAM76B, FERMT1, FRAT1, GAS6, GRIPAP1, HCLS1, HDAC3, HYAL2, ICE1, IL4, IPO5,
JUP, KIF20B, LEP, MAVS, MDFIC, MLLT6, NFKBIA, OAZ2, OAZ3, PCM1, PDCD10, PIK3R1, PIK3R2, PLK3, PRP4K, PTPN14, PTPN22, RAB23, RAN, RANGAP1, RAPGEF3, RIPOR1, SIRT6, TARDBP, TGFB1,
TPR, TRIM28, TRPV4, UBR5, UHMK1, XPO4, ZDHHC18, ZFAND1, ZPR1
